combined or isolated pituitary hormone deficiency 8
Xenopus tropicalis, Alliance of Genome Resources disease annotations

A combined pituitary hormone deficiency that has material basis in heterozygous mutation in the ROBO1 gene on chromosome 3p12.

Identifier: DOID:0061018
Synonyms: Combined Pituitary Hormone Deficiency 8; CPHD8
Parent terms: is a autosomal dominant disease; is a combined pituitary hormone deficiency
Evidence codes: IEA electronic annotation

Associated genes (1):
- robo1 (roundabout guidance receptor 1): implicated via orthology, IEA based on ROBO1 (Hsa)
